Organism: Homo sapiens
Source: GeneSigDB
Tissue: Breast
Study organism: Human
Platform: Agilent_Human1A
Source paper: PMID 17150101, TableS1l1

Genes (342):
AADAT, AARS1, ABHD10, ACYP1, AFAP1, AL359259.1, ALG10, AMD1, ANP32B, ANXA5, APOBEC3B, APOBEC3C, ARHGAP11A, ARHGEF39, ARL6IP6, ASF1B, ASNS, ASPM, ATAD2, AZIN1, BARD1, BCL2L12, BIRC5, BLM, BRCA1,
BUB1, BUB1B, C21orf58, C9orf40, CALML4, CARHSP1, CASP2, CASP7, CBS, CBX5, CCDC15, CCDC150, CCNA2, CCNB1, CCNB2, CCNE2, CD276, CD9, CDC42BPA, CDC45, CDC6, CDC7, CDCA5, CDCA8, CDH2,
CDK1, CDKN2A, CDKN2C, CDKN2D, CDKN3, CDT1, CENPA, CENPF, CENPH, CENPK, CENPN, CENPO, CENPQ, CENPU, CEP55, CEP57, CHAF1A, CHAF1B, CHPT1, CIP2A, CKAP2, CKLF-CMTM1, CKS1B, CMC2, CNOT9,
CNP, CPOX, CRYGC, CSRP1, CTNNAL1, CTSV, CXCR4, DBF4, DBNDD2, DCK, DCLRE1A, DDX11, DDX11L10, DEPDC1, DHFR, DHFR2, DIAPH3, DNAJC9, DNMT1, DOCK10, DSCC1, DSN1, DTL, DTYMK, DUT,
DYNC2I2, DYNLT3, E2F8, EBP, ECI1, ESPL1, EXO1, EXOSC8, EZH2, FANCD2, FANCG, FBXO5, FGG, FIGNL1, FIRRM, FN3KRP, FOXM1, GCNT1, GINS2, GINS3, GINS4, GJC1, GMNN, GMPSP1, GOLIM4,
GPSM2, GTSE1, H2AZ2, HADH, HDAC1, HDGF, HELLS, HLTF, HMGB1, HMGB2, HMGB3, HMGN2, HMMR, HNRNPA2B1, IQGAP2, IVNS1ABP, KIF11, KIF14, KIF15, KIF20B, KIF23, KIF2C, KLF2, KLF5, KNL1,
KNSTRN, KNTC1, LBR, LIN54, LINC00852, LMNB1, LRR1, LRRCC1, MAD2L1, MAGT1, MARK1, MAZ, MCM10, MCM2, MCM3, MCM5, MCM6, MCM8, MCUB, MDC1, MELK, METTL4, MGST3, MID1, MIR93,
MIS18A, MIS18BP1, MKI67, MMD, MND1, MNS1, MSH2, MSH6, MT1E, MT1G, MYBL1, NAB1, NCAPD2, NCAPG, NCAPG2, NDC1, NDC80, NEDD9, NEIL3, NET1, NFU1, NRGN, NSMCE4A, NUDT1, NUF2,
NUP107, NUP155, NUP62CL, NUP85, ORC6, PAICS, PARP2, PARPBP, PCLAF, PHACTR2, PKIB, PKMYT1, PLA2G2A, PLBD1, PLOD2, PLSCR1, POC1A, POLD1, POLE2, POLQ, PPP3R1, PRC1, PRIM1, PRKACB, PRPS2,
PSMC3IP, PTTG1, PTTG2, PXMP2, RACGAP1, RAD21, RAD51, RAD51AP1, RAD54B, RAD54L, RANBP1, RAPGEF5, RBBP7, RBBP8, RCCD1, RECQL, RECQL4, RFC2, RFC3, RFC4, RFC5, RHOBTB3, RMI1, RNASEH2A, RNASEH2B,
RP11-1A15.2, RP11-488L18.4, RP11-546D6.2, RPA2, RRM1, RRM2, RTKN2, SCCPDH, SCD, SCGB1D2, SCGB2A2, SCNN1A, SELENOI, SERPINB6, SGCE, SGO1, SHMT2, SIVA1, SKP2, SLBP, SLC25A40, SLC38A2, SLF1, SLF2, SMC1A,
SMC2, SMC3, SMYD2, SNRNP40, SOAT1, SOSTDC1, SPAG5, SPATS2L, SPC25, SRGAP2, SRSF1, SSRP1, STK39, STMN1, SYBU, SYNE1, SYNE2, TACC3, TAGLN3, TAS2R8, TBL1X, TIMELESS, TK1, TLNRD1, TMED5,
TMEM106C, TMEM38B, TMSB15A, TONSL, TOP2A, TOPBP1, TPGS2, TPX2, TRAIP, TRIM7, TTK, TUBA1A, TUBA4B, TUBG1, TUBG2, TUSC3, UBE2E3, UBE2S, UBE2T, UBR7, UHRF1, UNG, USP1, USP18, VANGL1,
VGLL1, VOPP1, VRK1, VSIG2, WBP11, YBX2, ZDHHC2, ZGRF1, ZNF138, ZNF253, ZNF43, ZNF430, ZNF684, ZNF695, ZNF714, ZP2, ZWINT

Signature: Breast_Troester06_436genes-up-DOX-ZR75-1
436 positive significant genes in DOX-treated ZR-75-1 cells removed AGI_HUM1_OLIGO from probe id column  splitted right column into Description and GeneBank/RefSeq Id
